Organism: Homo sapiens
Source: Probes & Drugs

Targets (23):
- ACHE (acetylcholinesterase (Yt blood group)): biochemical pActivity 4.68
- ADRA1A (adrenoceptor alpha 1A): cellular pActivity 6.18
- ADRA2A (adrenoceptor alpha 2A): biochemical pActivity 4.78
- BLM (BLM RecQ like helicase): biochemical pActivity 7.8
- CHRM2 (cholinergic receptor muscarinic 2): agonist
- CHRM3 (cholinergic receptor muscarinic 3): agonist
- CHRNA1 (cholinergic receptor nicotinic alpha 1 subunit): agonist; drug target
- CHRNA10 (cholinergic receptor nicotinic alpha 10 subunit): agonist
- CHRNA2 (cholinergic receptor nicotinic alpha 2 subunit): agonist
- CHRNA3 (cholinergic receptor nicotinic alpha 3 subunit): agonist
- CHRNA4 (cholinergic receptor nicotinic alpha 4 subunit): biochemical pActivity 5.54
- CHRNA5 (cholinergic receptor nicotinic alpha 5 subunit): agonist
- CHRNA6 (cholinergic receptor nicotinic alpha 6 subunit): agonist
- CHRNA7 (cholinergic receptor nicotinic alpha 7 subunit): agonist
- CHRNA9 (cholinergic receptor nicotinic alpha 9 subunit): agonist
- CHRNB1 (cholinergic receptor nicotinic beta 1 subunit): agonist; drug target
- CHRNB2 (cholinergic receptor nicotinic beta 2 subunit): agonist
- CHRNB3 (cholinergic receptor nicotinic beta 3 subunit): agonist
- CHRNB4 (cholinergic receptor nicotinic beta 4 subunit): agonist
- CHRND (cholinergic receptor nicotinic delta subunit): agonist; drug target
- CHRNE (cholinergic receptor nicotinic epsilon subunit): agonist; drug target
- CHRNG (cholinergic receptor nicotinic gamma subunit): agonist; drug target
- MAPT (microtubule associated protein tau): biochemical pActivity 4.45

Compound: succinylcholine
